Bucindolol
Homo sapiens, DSigDB

Evidence: PubChem bioassay activity

Targets (2):
- AHR (aryl hydrocarbon receptor): AhR Potency (uM) 28.7255 uM; Potency 29.8493 uM
- TDP1 (tyrosyl-DNA phosphodiesterase 1): Potency 21.136 uM; Potency 23.715 uM
